continuous
Homo sapiens, Harmonizome dataset GeneRIF Biological Term Annotations

Set type: biological term
Association: gene-biological term associations from literature-supported statements describing functions of genes
Measurement: association by literature curation

Genes (157):
IGFBP3 PDK4 RHEB PLEC HSF1 GBF1 DDB2 INS NPPA PRPS1 APOH OS9 FST CCL4 KRAS LAMA5 NPPC CASP8 GAL APOL1 RTN3 SLC6A3 ESR1 ANGPT1 IL13
BRAF CRP GDNF RAB13 APOE SERPINE1 DDB1 LEP RHOA DCN CEP350 NPPB HTR2A NKX2-1 MIR122 APOB ENSA BDNF HLA-DRA ASIC1 HSBP1 TNFRSF1A VEGFA IGFBP2 KDM5B
F2R DMPK TYMS CYP2C19 KCNH2 HIF1A HBA1 F10 CXCR3 PAWR RNF19A SOX2 SHH PTPRC GH1 RUNX2 CTSS PTX3 SERPINB3 ITLN1 STAT3 ABCA1 SMARCA5 IGFBP4 HMGB1
SELP APOA1 CYP3A5 ITGB1 APAF1 ICAM1 GEN1 OR3A1 HCRT MIR150 TNF CYP2D6 MAPK14 ESR2 IAPP ATP1A3 IGF1 ETV6 RETN HAVCR1 CDKN2A GATA3 TGFB1 ADIPOQ SOX10
IGF1R CPB2 CNTF TNNT2 STAT2 IL6 LCAT PCNA PDPK1 CD34 CHRM3 CD274 EGFR KCNQ2 TRPV4 PLG PTH NF1 DSG3 TWIST1 F5 TNFRSF11A TP53 IL1B ALPL
IDO1 PRKD3 F7 LRPAP1 RUNX1 DSPP CHRNA5 PRNP TCF7L2 DSG1 CD38 TRIM5 USF1 APP PPARGC1A SERPINB4 SNAI1 FGF21 MYC SLC4A1 ADRA2A DRD4 ATM NR3C2 IL10
DRD2 PARP1 TPH2 AKT1 SLC6A4 SMUG1 SLC6A2
